Organism: Mus musculus
Source: Mouse Genome Informatics, Mammalian Phenotype annotations of single-gene genotypes

Genes whose perturbation gives this phenotype (7):
- Abcb1a (ATP-binding cassette, sub-family B member 1A): Abcb1a<mds>/Abcb1a<mds> PMID:11003697
- Cnr1 (cannabinoid receptor 1): Cnr1<tm1Zim>/Cnr1<tm1Zim> PMID:10318961
- Drd2 (dopamine receptor D2): Drd2<tm1Ebo>/Drd2<tm1Ebo> PMID:7566118; Drd2<tm1Ebo>/Drd2<+> PMID:7566118
- Faah (fatty acid amide hydrolase): Faah<tm1Crv>/Faah<tm1Crv> PMID:11470906
- Rxrg (retinoid X receptor gamma): Rxrg<tm1Ysa>/Rxrg<tm1Ysa> PMID:10336693
- Scn10a (sodium channel, voltage-gated, type X, alpha): Scn10a<Psm>/Scn10a<Psm> PMID:22087007; Scn10a<Psm>/Scn10a<+> PMID:22087007
- Snca (synuclein, alpha): Snca<tm1.1Koks>/Snca<+> PMID:18622040

Phenotype: catalepsy
a condition characterized by inactivity, lack of response to stimuli, and a tendency to maintain an immobile posture; the limbs tend to remain in whatever position they are placed (waxy rigidity); occurs with some psychoses, nervous system drug toxicity, and other conditions
Identifier: MP:0002822
Parent terms: is a abnormal behavior
